Organism: Homo sapiens
Source: Harmonizome dataset GeneRIF Biological Term Annotations
Set type: biological term
Association: gene-biological term associations from literature-supported statements describing functions of genes
Measurement: association by literature curation

Genes (25):
- ACTR2 (actin related protein 2)
- KATNA1 (katanin catalytic subunit A1)
- TLN1 (talin 1)
- VPS4A (vacuolar protein sorting 4 homolog A)
- CLASP2 (cytoplasmic linker associated protein 2)
- SPAST (spastin)
- ZAP70 (zeta chain of T cell receptor associated protein kinase 70)
- CALD1 (caldesmon 1)
- VIL1 (villin 1)
- ACTR3 (actin related protein 3)
- DSTN (destrin, actin depolymerizing factor)
- TUBB (tubulin beta class I)
- KATNB1 (katanin regulatory subunit B1)
- CFL1 (cofilin 1)
- CLASP1 (cytoplasmic linker associated protein 1)
- INS (insulin)
- COBL (cordon-bleu WH2 repeat protein)
- ATF3 (activating transcription factor 3)
- GSN (gelsolin)
- MIR205 (microRNA 205)
- VCL (vinculin)
- LZTS2 (leucine zipper tumor suppressor 2)
- NF1 (neurofibromin 1)
- INF2 (inverted formin 2)
- KATNAL1 (katanin catalytic subunit A1 like 1)

Gene set: severing
